TRIM28 (Homo sapiens): relations recorded in MSigDB transcription factor motif sets

TRIM28 has its expression controlled by E2F1; GTF2A1; GTF2A2; GTF3A; NRF1; SP1; TFAP2C.